Organism: Mus musculus
Source: miEAA, miRTarBase mature

microRNAs (1):
- mmu-miR-190a-5p

microRNA set: Brd1
